Disease: factor V deficiency
Species: Mus musculus
Database: Rat Genome Database disease ontology annotations
Description: A deficiency of blood coagulation factor V (known as proaccelerin or accelerator globulin or labile factor) leading to a rare hemorrhagic tendency known as Owren's disease or parahemophilia. It varies greatly in severity. Factor V deficiency is an autosomal recessive trait. (Dorland, 27th ed)
Identifier: DOID:2216
Synonyms: Factor V Deficiencies; hereditary hypoproaccelerinaemia; labile deficiency; labile factor deficiencies; Labile Factor Deficiency; LOW FACTOR V
Parent terms: is a autosomal recessive disease; is a hemorrhagic disease; is a Inherited Blood Coagulation Disease; is a Coagulation Protein Disorders
Child terms with annotated genes: Quebec platelet disorder (1); Familial Multiple Coagulation Factor Deficiency I (2); Factor V and Factor VIII, Combined Deficiency of, 2 (1)
Evidence codes: IAGP association of genotype and phenotype; ISO sequence orthology

Genes annotated directly (3):
- F5 (coagulation factor V): IAGP from MouseDO; ISO from CTD; ISO from ClinVar PMID:10942390; 1 more | susceptibility, ISO from OMIM
- Lman1 (lectin, mannose-binding, 1): ISO PMID:9546392
- Tfpi (tissue factor pathway inhibitor): ISO PMID:18695002

Further genes annotated to more specific terms (2):
Mcfd2, Plau
